Organism: Homo sapiens
Source: Enrichr library Rare Diseases AutoRIF Gene Lists
Set type: genes associated with a disease
Resource: https://amp.pharm.mssm.edu/geneshot/

Genes (47):
ABCB11, ACR, AQP7, ATP8B1, BAX, CDC42, CFTR, EEA1, EED, EPCAM, FHL5, GAN, ITCH, LAMP1, MIF, MLPH, MYO5A, MYO5B, MYO7A, NEB, NEUROG3, NSF, PDK1, PDPK1, POLE,
POR, PROX1, RAB11A, RAB27A, RAB8A, RHO, RILPL2, SKIC3, SLC26A3, SLC2A5, SLC5A1, SLC9A3, SNX18, STX3, STXBP1, STXBP2, SYTL4, VAMP7, VAMP8, VIP, VWF, YAP1

Set: Microvillus inclusion disease
